amelogenesis imperfecta
Rattus norvegicus, Rat Genome Database disease ontology annotations

A dental enamel hypoplasia characterized by abnormal enamel formation.

Identifier: DOID:2187
Synonyms: congenital enamel hypoplasia
Parent terms: is a monogenic disease; is a dental enamel hypoplasia
Child terms with annotated genes: amelogenesis imperfecta type 1K (1); Heimler syndrome 1 (4); amelogenesis imperfecta type 1J (1); brachyolmia-amelogenesis imperfecta syndrome (1); amelogenesis imperfecta type 1B (1); amelogenesis imperfecta type 4 (1); amelogenesis imperfecta type 1A (2); amelogenesis imperfecta type 1C (1); amelogenesis imperfecta type 1E (1); X-linked amelogenesis imperfecta hypoplastic/hypomaturation 2 (12); amelogenesis imperfecta type 1H (2); amelogenesis imperfecta type 1F (2); amelogenesis imperfecta type 1G (1); Jalili syndrome (1); Kohlschutter-Tonz syndrome (1); amelogenesis imperfecta type 3 (3); Short Stature, Amelogenesis Imperfecta, and Skeletal Dysplasia with Scoliosis (1); Amelogenesis Imperfecta Hypomaturation Type (6)
Evidence codes: IMP mutant phenotype; ISO sequence orthology

Genes annotated directly (13):
- Dlx3 (distal-less homeobox 3): ISO from ClinVar PMID:25741868
- Relt (RELT, TNF receptor): ISO from ClinVar PMID:25741868
- Col17a1 (collagen type XVII alpha 1 chain): ISO from ClinVar PMID:25741868
- Amelx (amelogenin, X-linked): ISO PMID:8406474
- Mmp20 (matrix metallopeptidase 20): ISO from ClinVar PMID:15744043
- Ltbp3 (latent transforming growth factor beta binding protein 3): ISO from CTD PMID:25669657; ISO from ClinVar PMID:35998423
- Sack1h (scaffolding CK1 anchoring protein H): ISO from CTD PMID:18484629
- Sp6 (Sp6 transcription factor): IMP PMID:22676574
- Enam (enamelin): ISO from CTD PMID:15649948; ISO from ClinVar PMID:25741868
- Psph (phosphoserine phosphatase): ISO from ClinVar PMID:28492532
- Fam20c (FAM20C, golgi associated secretory pathway kinase): ISO PMID:22732358; ISO PMID:25928877
- Acp4 (acid phosphatase 4): ISO from ClinVar PMID:25741868
- Wdr72 (WD repeat domain 72): ISO from ClinVar PMID:24033266

Genes annotated directly: ISO from ClinVar (6):
Klk4, Slc24a4, Col7a1, Chchd2l2, Chchd2, Lamb3

Further genes annotated to more specific terms (26):
- Adnp (activity-dependent neuroprotector homeobox)
- Ambn (ameloblastin)
- Amtn (amelotin)
- Arid1b (AT-rich interaction domain 1B)
- Arsl (arylsulfatase L)
- Braf (B-Raf proto-oncogene, serine/threonine kinase)
- Cnnm4 (cyclin and CBS domain divalent metal cation transport mediator 4)
- Csnk2a1 (casein kinase 2 alpha 1)
- Dhdds (dehydrodolichyl diphosphate synthase subunit)
- Exoc2 (exocyst complex component 2)
- Fam20a (FAM20A, golgi associated secretory pathway pseudokinase)
- Gatad1 (GATA zinc finger domain containing 1)
- Gpr68 (G protein-coupled receptor 68)
- Itgb6 (integrin subunit beta 6)
- Map2k1 (mitogen activated protein kinase kinase 1)
- Mtor (mechanistic target of rapamycin kinase)
- Odaph (odontogenesis associated phosphoprotein)
- Pex1 (peroxisomal biogenesis factor 1)
- Pex26 (peroxisomal biogenesis factor 26)
- Pex6 (peroxisomal biogenesis factor 6)
- Phip (PHIP subunit of CUL4-Ring ligase complex)
- Plcg1 (phospholipase C, gamma 1)
- Rogdi (rogdi atypical leucine zipper)
- Slc10a7 (solute carrier family 10, member 7)
- Stxbp1 (syntaxin binding protein 1)
- Wwox (WW domain-containing oxidoreductase)
